AF113014
Homo sapiens, LncTarD

Positively regulated targets (1):
- EGR2 (early growth response 2): Hepatocellular carcinoma, ceRNA(miR-20a), cell proliferation(-); PMID 28542387
